# EPHB6 (EPH receptor B6)

Organism: Homo sapiens
Source: KEA3, prePPI library
Content: binding partners predicted by PrePPI

Interacting proteins (294):
ABI1 ABL1 ABL2 ACVR1C ACVR2A ADRB2 AFDN AKT1 AKT2 AKT3 ALK ANKRD24 APP AR ARRB2 ASZ1 ATXN1 AXL BCL6 BLK BMPR2 BMX BRSK1 BRSK2 CAMK1
CAMK2A CAMK2D CAMK2G CAMKK1 CAMKK2 CBL CCNB1 CCND1 CCNE1 CD4 CD7 CD8A CDC42BPA CDC42BPB CDC42BPG CDK2 CDK4 CDK5 CDK5R1 CDK9 CLCF1 CNKSR1 CRK CRKL CSF1R
CSK CSNK1A1 CSNK1E CSNK2A1 CSNK2A3 CTNNB1 DAPK2 DAPK3 DCLK1 DCLK3 DDR1 DDR2 DGKD DHH DVL1 DYRK1B EFNA1 EFNB2 EFNB3 EGFR EP300 EPHA1 EPHA10 EPHA2 EPHA3
EPHA4 EPHA5 EPHA6 EPHA7 EPHA8 EPHB1 EPHB2 EPHB3 EPHB4 ERBB2 ERBB3 ERBB4 ERN2 ESR1 FER FES FGFR1 FGFR2 FGFR3 FGFR4 FGR FLNA FLT1 FLT3 FLT4
FN1 FRK FYN GH1 GHR GNA12 GNAI2 GNAS GRB10 GRB14 GRB2 GRB7 GRK1 GRK2 GRK3 GRK4 GRK5 GRK6 GSK3A GSK3B HCK HDHD2 HIPK3 HSP90AA1 HSP90AB1
HSPA4 IGF1R IL31RA IL6ST ILK INCA1 INPPL1 INSR INSRR IRAK1 ITGB3 ITK JAK1 JAK2 JAK3 KALRN KDM6B KDR KIT LATS1 LCK LCP2 LIMK1 LTK LYN
MAP2K1 MAP2K7 MAP3K1 MAP3K10 MAP3K11 MAP3K12 MAP3K14 MAP3K19 MAP3K3 MAP3K4 MAP3K5 MAP3K6 MAP4K1 MAP4K2 MAPK3 MAPK6 MAPK8 MARK2 MARK4 MAST1 MAST3 MAST4 MATK MET MINK1
MKNK1 MKNK2 MST1R MUSK MYLK NCK2 NEK9 NIF3L1 NOTCH1 NOTCH2NLA NPM1 NTRK1 NTRK2 NTRK3 OBSCN PAK1 PAK3 PAK4 PAK5 PAK6 PDGFRA PDGFRB PDPK1 PHKG2 PIK3R1
PIK3R3 PKN1 PLK3 PLK5 PLS3 PNCK PPP1R27 PRKACA PRKACB PRKACG PRKAR1B PRKAR2A PRKAR2B PRKCA PRKCB PRKCD PRKCE PRKCG PRKCQ PRKCZ PRKD1 PRKD2 PTK2 PTK2B PTK6
PTPRF PTPRT RAD23B RAF1 REL RELA RET RND2 ROCK2 ROR1 ROR2 ROS1 RPS6KA6 RPS6KB1 RPS6KB2 SASH3 SAT1 SFN SH2B2 SHC1 SHC3 SHE SIK2 SMAD2 SMAD3
SOCS1 SOCS3 SRC SRMS STAT1 STAT3 STAT5A STK11 STK25 STK3 STK31 STK4 STRN4 STYK1 SYK TAOK2 TAP2 TCF4 TEC TEK TESK1 TEX14 TGFBR1 TIAM1 TIE1
TNIK TNK2 TP53 TP73 TRIB3 TRIM28 TRIM39 TSSK2 TTN TXK ULK1 ULK2 USH1G YES1 YWHAB YWHAE YWHAG YWHAZ ZAP70
